# 2,4-dienoyl-CoA reductase (NADPH) activity

Organism: Candida parapsilosis CDC317
Source: Gene Ontology annotations
Aspect: molecular function
Evidence codes: IEA electronic annotation

Catalysis of the reactions: a 4,5-saturated-(2E)-enoyl-CoA + NADP+ = a (2E,4E)-dienoyl-CoA + H+ + NADPH, and a (2E,4Z)-dienoyl-CoA + H+ + NADPH = a 4,5-saturated-(2E)-enoyl-CoA + NADP+.

Genes annotated directly (1):
- CPAR2_106260 (uncharacterized protein): enables, IEA

Identifier: GO:0008670
Parent terms: is a oxidoreductase activity, acting on the CH-CH group of donors, NAD or NADP as acceptor
